Transcription factor: ZNF777 (zinc finger protein 777)
Species: Homo sapiens
Database: ChEA3 tissue library, osteoblast
Content: genes co-expressed with the factor in samples of this tissue

Co-expressed genes (300):
MARK2, CARM1, STRN4, SCAMP2, EIF4G1, PRCC, SLC35A2, GNA11, RNF4, SH3GL1, TFE3, NCOA5, HIRA, FOXK2, SNAPC2, BRPF1, BRPF3, NACC1, ZBTB45, MAP7D1, GATAD2A, WIZ, AP3D1, RP11-343C2.11, PPRC1,
DOLK, GLYR1, R3HDM4, UBAP2L, RAI1, MOB3A, MAPKAPK2, AGFG2, MIER2, CHERP, FOXO3B, ATP5MF-PTCD1, CDR2L, ATXN7L3, PPP6R1, ZC3H18, MED26, PLOD3, ZBED4, IMPDH1, KCTD5, BLOC1S3, CHST10, AKT1, FURIN,
B4GALT2, ATP13A1, POM121, SEC16A, RPTOR, SLC35C1, AP2A1, HCFC1, ARF1, NCLN, LARP1, VPS37C, TBL2, TCF3, MORC2, MAML1, BAG3, DUSP7, FGD1, XPO6, SMARCA4, H3P6, BRD2, SRF, DNAJC11,
ANKS1A, ST3GAL2, MLLT1, BCAR1, DNAJC5, FSCN1, MIEF1, SRPRA, PRRC2A, TADA2B, MGRN1, AMPD2, ZNF764, BET1L, NCK2, SLC52A2, CKAP4, ATG9A, MAGED4, ZNF629, SLC61A1, PRAF2, ANKRD11, NPRL3, TMEM184B,
PIGS, PPP1R9B, EMILIN1, TBC1D13, CLPTM1, MYBBP1A, PHRF1, PDCD11, COX10, ARL8A, HGH1, ALKBH4, SLC25A1P5, UBE2O, SURF4, VAV2, CREB3L1, RAVER1, POM121C, AL513523.1, AL513523.2, PIAS4, B3GALT6, YTHDF1, HNRNPUL2-BSCL2,
SLC38A12, RASA3, ISG20L2, ARHGAP1, ARHGDIA, SLC39A7, HNRNPUL1, TBC1D25, CASKIN2, KLHL25, P3H4, TAF4, IKBKG, HM13, FBRS, ZDHHC18, FAM222B, SLC7A5P1, ZNF142, PRKCSH, RBM10, SLC25A22, RRBP1, COL6A2, CSNK1E,
PRMT2IP, TEX261, TSC22D4, KLC2, EPS15L1, ZNF609, BCL9, FAM53A, ARID1A, WBP1LP2, SYVN1, CISH, SPATA2, SRM, WDR4, PRR12, POLR3D, TAF6, SUPT6H, GORASP2, EFNA4, PTPN9, RIC8A, PLAGL2, NAA60,
NPTX2, FAM234A, FAM222A, SLC4A2, CSK, EIF4H, OTUD5, INTS5, RERE, PRXL2B, GPAT4, DGCR8, COL6A1, ZBTB39, EARS2, ARHGEF19, TMEM250, SRC, DGAT1, SPDYE3, TMEM161A, ZNRF3, BCL9L, TMEM214, SCAF1,
ESRRA, OSBP, QSOX2, UBN1, NKIRAS2, MAGED4B, ACTN4, ANKRD52, KMT2D, PHC2, SYDE1, RCN3, SPDYE15, RP11-281O15.7, SRCAP, EHD2, ZNF598, MYC, SLC10A3, SCAF4, GTF3C1, CERS2, RHOQP1, ZNF384, ZNF408,
FKBP10, TTC4, ZNF653, ZNF213, SMAP2, SLC45A4, TMEM109, TICAM1, B4GALT3, MED15, SERPINH1, NGF, SCAMP3, CCNE1, YIPF2, ELOVL1, FAM53B, DHX38, UBE2Z, BRD1, BRD4, FAM86C1P, RAB35, SNAI1, PRICKLE3,
PDIA4, SAFB, IPO4, PLPPR2, SEPTIN9, TGFB1, TTYH3, FBXO46, NUP62, HPS6, RUSF1, AP2A2, MFSD2A, TSSK6, FRS3, DNAJC14, RAB8A, NRBP1, ZNF282, ZNF317, LINC02693, DHX37, REXO1, CACTIN, DGCR2,
PARS2, MAGED1, COG7, GSK3A, DDOST, GNA12, ZNF574, LSM14B, MLXIP, VPS4A, SLC66A2, DOT1L, ZNF526, ZDHHC5, INTS15, XKR8, SPRY4, PMS2P10, AGPAT3, HIC2, SCYL1, PPP1R18, UBTF, SLC7A1, NCS1
